# clathrin complex (GO:0071439)

Organism: Homo sapiens
Source: miEAA, GO Annotations indirect mature

microRNAs (54):
- hsa-let-7e-5p
- hsa-miR-1-3p
- hsa-miR-106b-5p
- hsa-miR-1236-3p
- hsa-miR-124-3p
- hsa-miR-1273h-3p
- hsa-miR-142-3p
- hsa-miR-155-5p
- hsa-miR-16-5p
- hsa-miR-181b-2-3p
- hsa-miR-181b-3p
- hsa-miR-195-3p
- hsa-miR-199a-5p
- hsa-miR-23b-3p
- hsa-miR-25-3p
- hsa-miR-26b-5p
- hsa-miR-3159
- hsa-miR-32-5p
- hsa-miR-33a-3p
- hsa-miR-363-3p
- hsa-miR-367-3p
- hsa-miR-3678-3p
- hsa-miR-376a-5p
- hsa-miR-377-3p
- hsa-miR-381-3p
- hsa-miR-382-5p
- hsa-miR-4255
- hsa-miR-4326
- hsa-miR-4420
- hsa-miR-4662a-3p
- hsa-miR-484
- hsa-miR-485-3p
- hsa-miR-487a-3p
- hsa-miR-503-5p
- hsa-miR-539-3p
- hsa-miR-543
- hsa-miR-544a
- hsa-miR-574-3p
- hsa-miR-6072
- hsa-miR-6073
- hsa-miR-615-3p
- hsa-miR-653-3p
- hsa-miR-6758-3p
- hsa-miR-6780a-3p
- hsa-miR-6837-3p
- hsa-miR-6869-5p
- hsa-miR-6881-3p
- hsa-miR-6891-3p
- hsa-miR-7111-3p
- hsa-miR-7852-3p
- hsa-miR-877-3p
- hsa-miR-92a-3p
- hsa-miR-92b-3p
- hsa-miR-99a-3p
